Factor: PHF5A (PHD finger protein 5A) (part 2 of 3)
Species: Homo sapiens
Database: GTRD 20.06
Method: at least one ChIP-seq meta-cluster of the factor in the promoter, -1000 to +100 bp from the transcription start site

Bound genes, continued:
TESC ARMC10 MKS1 WDR11-DT ZNF850 VAPB ABL1 GRIA2 CYCS PTRH2 LINC00957 MDH1 ZNF444 SLC22A11 YIPF1 CCDC83 GRIN1 RARS1 CFAP43 USF2 MIR4664 LINC01101 CCDC47 HINT3 KAT14
HIPK3 DOK1 MMP24OS RNA5SP429 PLXND1 UQCC2 FXYD1 FBXO34 TRMT61A EPOR MIXL1 PPP1R42 MAGI1-IT1 SFT2D2 TAB2 BICDL1 CTF1 F2 LYZ RFC3 SCAPER MIR638 UXT FASTKD2 AC025165.5
EFCAB14 TIGD5 DOK6 HSPG2 AC020765.2 ALPL GK ZBTB20 AC110769.1 PLEKHF1 PHOSPHO2 HEY1 AC009509.2 H1-4 ATP5IF1 EPC1-AS1 RING1 FBXO34-AS1 HCG15 MRNIP-DT TSSK3 TTC17 LRRC45 SLC12A9-AS1 CNKSR3
UBE2F TRBV14 LRRC58 PCM1 MOSPD2 EPM2AIP1 KAT6B CYP4F12 FBXL12 RNU7-169P ISOC2 SHLD1 LTO1 JKAMP ARPC4-TTLL3 RN7SL79P GFPT1 BCAP31 ZNF746 ENSG00000230438 AC048341.2 GIT1 PRCP AP3M1 TK1
DPH1 LINC02851 RBBP9 COX14 CASP3 ENSG00000235280 CEP135 SERINC5 HABP4 POMP ARID1B ENSG00000267059 ENSG00000224043 SOD2 PRDX1 HOXD3 TUBA4A AL161668.1 ZNF511 AL359878.1 ZFR SEPTIN11 AOX1 PRMT7 NDUFS8
ATOSB BHLHA15 BIRC6 AL161756.1 B4GALT3 CENPQ DCBLD1 CEP350 DDX56 ZNF627 STAT6 FOXO3 POLG ENSG00000180385 ASGR1 FABP5P3 C11orf98 ENSG00000275948 SPOCK2 ENSG00000237655 LSM10 SIMC1 NPC2 XAF1 SFPQ
PRDX3 ERLIN1 LDHD AGAP1-IT1 L3HYPDH ENSG00000226747 WWC2 ESCO2 UNC13D MAP3K2 PFDN5 TATDN3 MCU PSTPIP1 C10orf95-AS1 CRELD2 NDUFA5 COQ10A BBC3 DVL2 ENSG00000279362 NR2F1 SLC75A1 TOP1MT MGA
ADGRB3 FGF20 STX7 AMIGO1 ACOT11 MANBAL ERAP1 AFDN EXTL3 ABHD13 ATG101 ECSIT ETFRF1 PICK1 GTF2E2 ORAI3 ARL14EP R3HDM2-DT GSDMA API5 ENSG00000253882 FA2H LRRC59 ZKSCAN5 SNORD48
DECR2 RPL34-DT ABLIM3 MIMS2 ENSG00000256100 CLHC1 FBXO28 WWC3 LINC01623 RNASEH2A WDHD1 LLPH KATNAL2 USP4 LINC01409 EXOC6B FXN HSPA1L HAUS7 ORMDL1 SLC46A1 TMEM72-AS1 MRPL44 AC015802.4 MEAK7
SDF4 MELTF-AS1 TBCEL ENSG00000258620 CAPN1-AS1 DCP1B ACER3 GPRC5A FANCI ACP6 EP300 STAR CUL4B PGS1 PPP1R18 PPAT CFAP126 ZCCHC17 MDN1 BTD SLC25A36 PDE4A PDE5A EP300-AS1 JMJD1C
ATP5F1A SPCS1 RPL34 CETN3-AS1 KRIT1 OBSL1 WAS ACVR1 AC027601.3 CAPS2 RNF31 FLNA NPAS1 RHOQ SDE2 CCT7 TIPRL CENPT EPHB1 HEXIM2-AS2 CAD C11orf68 SCRT1 AL022157.1 ANKRD11-AS2
PPP1R7 LINC01607 CFB SSTR5-AS1 CITED2 RABL2B WIZ UQCRQ TTC39A MIR3649 SYT8 FBXO17 GPLD1 ENSG00000224616 ELOF1 SNHG11 TOP1 FHIP1B AKR1C4 RAP2B FGFR4 HPD PPM1A RND2 AC004803.1
STARD3 ZNF23 TUBGCP4 CSKMT NKX3-1 FEZF1-AS1 SLC29A1 C17orf75 KIF27 DHX9 AC002456.1 TLE1 GNAI3 RCC2-AS1 WDR47 ENSG00000226580 PRKAG1 SHMT2 MPV17L2 WDCP C9orf163 CD19 MARCHF9 ENSG00000268107 TMEM186
TMEM11 INPP4A VIPAS39 ESRRA KDM5A PPP1R35-AS1 RN7SL513P UBA52 KLHL38 SEPTIN1 BROX HSD17B7P2 ADCY4 DCLRE1B DEF6 BTG3 SLC38A1 MIR6745 IARS2 CSF3R B3GNT8 ENSG00000258728 LINC00680 AC074032.1 MMS19
ENSG00000224157 TSLIG3B ATG7 CCNH KIDINS220 ADH4 AUTS2 PCLAF CINP LSM2 AL049874.3 RGN TBCK PRRT1B ENSG00000260608 TSNAX-DT IDH3A ARSB HPX PIGW GPR158 EZH1 SS18L1 KLHL14 ZNF862
SNORA17B ELF2 AC005609.4 ZNF337-AS1 C1RL FRAT1 MRO CTXN1 AC091062.1 ADAP1 ENSG00000249679 FBXW4 STX18 LOC124900339 KLHDC2 TMEM219 ENSG00000227589 PIEZO1 SEPTIN7P2 ENSG00000228350 RNF145 AREL1 PRPSAP2 HLA-DMA BCL2L1
SH3TC2 PRKRIP1 GPR160 AC114271.1 RNVU1-2A RNGTT TMEM123-DT CPNE3 CATIP MEX3C SPOUT1 CBR4 RCN1 DDC VPS51 JTB-DT RPS27 OSBPL9 AL109945.1 NKAIN1 RGL3 ENSG00000105889 SYPL1 CFL2 ENSG00000270761
CNTNAP2 AC114803.1 CLDND1 PIGB AC006076.1 SNHG32 DHCR24 AC022364.1 EWSR1 TAX1BP1 FLYWCH1 MRPL52 DLC1 UBE2N TIMM21 ZNF836 ENSG00000251604 MIR101-2 HOXB5 RNU7-27P MRPL18 AP000757.2 ANKRD13D PFAS SLC43A2
FKBP2 LOC124901861 COCH-AS1 MADD ARID1A AC018761.2 FRYL LOC105372295 RNU6-317P ADH6 STAU1 TMED10 FBXO33 NRIP3 ENSG00000256966 MIR7-3HG C10orf88B STAMBP PPOX CCT3 C1QL4 AC019197.1 PRLR EMP1 SLC11A2
LITAFD BLVRA STX2 S100A2 UTP18 AC135178.4 RNF115 GALNT12 NBEAL1 ITGA9 SREBF2 CRAT PLSCR3 GBA1 RIMOC1 FBXO2 JRK PXN DMTF1 KHDRBS3 MTMR4 ZNF816 RTBDN-AS1 AL589990.1 FAM241A
DUSP14 WEE2-AS1 PHB1 COTL1 HIVEP2 ENSG00000204060 NAMPT FAAP20 KLHDC7A MTUS1 ENSG00000234279 CCNE1 ENSG00000267047 DNAI1 PSMG3-AS1 IKBKE ODAD3 UBE2Q1 RNF19B BBS2 SGO2 ANO8 UGDH HGSNAT KIF14
RHOF CDC25B RANGAP1 BLZF1 AIFM3 FGFR1OP2 ENSG00000270024 RPGRIP1L NDUFS6 KIAA1191 PURPL DAPK2 CRLF3 ICE2 MDK TAF13 SETDB1 FOXP4 LOC105372705 MAP4K3 USE1 POP7 PPP6R3 NYAP1 PRSS57
KDM1A ZBED6 FPGS VTRNA1-3 PRPF31 GDPD3 FAAH TNS3 MYO19 ALG13 XKR9 LOC101928565 CRIP1 TMEM115 CYP8B1 SYMPK AURKA POMZP3 SCRN2 ZNF230-DT ENO2 OTUD6B-AS1 NCOR2 PTGES3L SOAT2
ENSG00000266036 CHD2 UBE2D1 ARFGEF3 DDX6 DYRK3-AS1 TSPYL1 TCAM1P NELFE PLXNA2 USHBP1 SUMO2P13 C20orf204 COASY PPP1R9B BLOC1S4 RBL1 RFX5 AC005540.1 SNORA44 SBDSP1 CLTB RAD50 ENSG00000261094 NDUFAF4
PDXDC2P-NPIPB14P GADD45A AC100791.1 MST1R YAP1 PACS2 PITPNM3 AC092431.1 DONSON FAHD2A CCDC87 TMEM86A STAT4 LINC02800 ABCC6P1 ARID5B AC017083.1 RIPOR3 PPP2CB GORAB MIR3180-4 METAP1 SSBP2 FAM247B NFKB1
ENSG00000260219 RNF34 RAB31 TWF2-DT RNF213 TNS2-AS1 NSMF NIBAN2 AC002470.1 BNIP3 TCAF1 ADPRM UCP2 USP36 ZNF892 TMA16 SLC60A2 MIR5188 RAB11B-AS1 AC118553.1 CEBPB-AS1 NUF2 STAT5B PLEKHA8 SOCS6
CENPK BCO2 ZNRF3 CARS2 RNA5SP146 RUSC1 SEC61G-DT LYRM2 PARP2 AL627171.1 AC073657.1 PI4K2A CPT1B BCL7C Z82214.1 PHF6 ZNF583 AC011498.1 GORASP1 AC005921.2 MEST SNORA3A SNHG1 CHMP2A ENSG00000251661
CKAP2L SNORA16A NRBF2 BPTF CHD1L KCTD9 ENSG00000266575 AL117378.2 NDUFAB1 TREX2 DRC12 SYBU SLC9B1 APLF MTERF1 SLC17A9 FANCG ENSG00000213904 PRPF39-DT ZNF317 SLC25A12 MSTO1 ATMIN MRPL20 DPAGT1
PSMA6 ATF7 FBXL17 POLR3A KANK1-AS1 ENSG00000196295 PIGC IFITM2 RRAS COPZ2 FBXW7 RANBP9 RNU7-160P PRXL2B MDH1B MGST2 LINGO1-AS1 ENSG00000228015 LCA5 ANGEL1 ENSG00000283352 KRT8 MIR100HG SMIM1 TRMT1L
DDB1 FOXN3-AS1 SIRAL1 MYL6B COMMD10 AP3M2 SH2D3C AC245052.1 FOXA2 OSBPL6 SPHK2 STX1B LINC02897 NPW CHPF PSD AKAP13 ENSG00000226944 SSC4D ART4 LMAN2L DNMT3A ZIK1 UBXN6 MIR4512
DNAJC12 PRMT5-DT ENSG00000270299 SENP3 ENSG00000272762 MDM4 AC087500.2 H1-10 CXXC4-AS1 ENSG00000264289 CTSB CREB3L3 FAM161A ZNF211 CD8A TSNAX RBM27-POU4F3 RBM12B BBLN KANK1 RN7SK SFXN5 GMEB1 TBC1D8-AS1 GLCE
ATP6V1F ENSG00000258653 KLC2 DGUOK LINC02410 MAZ SLC60A2-DT SLC6A14 DESI2 ENSG00000266302 SEMA3B PTGDR2 MTERF4 ENSG00000228903 PAX8 DHRS4-AS1 FAM234B TIMM10B AL359182.1 GOSR2 CALM3 ENSG00000242797 UQCC1 DENND2D ENSG00000173366
GGT1 GNAS AHCYL2 UBXN11 TPR ABHD11 MAP4 ZSWIM7 GSAP TEAD2 FANCL AKIRIN1 SLC2A4RG CCDC18 PALB2 DAB1 HNRNPL HILPDA SOX6 NUCB1 HP EIF5B SLC35B1 CRLS1 ZFP69B
HTR1A ENSG00000260213 ARMC2 TOP3B CAMKK1 AC068025.1 TARBP2 TRAPPC2L PPM1F IER2 SIX4 SETD5 VARS1 RANBP3-DT ENTREP3 H3P1 TAP2 NAPG TLL2 EMC8 B4GALNT1 TRIM9 GTPBP4 NOL10 ZNF721
ABI2 ZMIZ2 RPS13 WDR5B UNC93B1 RNF24 EDC3 MIR153-1 PET100 MRPS5 GKAP1 ENSG00000226435 ENSG00000259577 OBSCN-AS1 TRIP13 SYNE1 ZUP1 PTPN23-DT ENSG00000259579 ASAH2B SF1 TMEM14B-DT FNIP2 DCAF13 WDFY3-AS2
FGD6 ECE2 B4GALT2 OGDHL FASTKD4 NDUFAF5 GLRX3 LINC01089 TPD52L2 SNORD38C ZFAND5 PPP1R2 DNAH7 ENSG00000275634 RNU6-9 MRPS33 ZNF324 FAM199X TBP AC118754.2 EML4-AS1 HYPK SLC35F5 APOM ENSG00000270876
MIR5580 TMEM167B ENSG00000206828 IFRD1 CCDC9B HNRNPUL1 NR2F1-AS1 DUSP3 SACK1D NOXA1 LINC01609 MRPL10 ZNF337 ACOX3 BET1 USP6NL ATXN1L STIM2 SPTAN1 ZNF891 LTBP3 GRWD1 MAPK13 ENSG00000259171 LOC124902860
DERL2 SERGEF CARD8 WASF1 NAPB MED14 MRPL13 ZDHHC4 RBM17 SLC25A22 ENSG00000197670 RPP38 ENSG00000213228 SLC25A44 PCNX1 OBI1 WDR7 TEX19 OGFOD2 SERPINB9 AC025259.1 RFX2 JMY PLEKHA3 ZNF358
AC093503.2 ACTR8 ERCC6L MLXIPL EHMT2 NEK2 SND1 ENSG00000258325 ZNF222 IRX3 JAGN1 MAP7D1 SANBR AXIN2 PPP3CA PDCD2 ESPN STAP2 ENSG00000244513 FARP1 PDK3 TMCC3 D2HGDH PAPOLG RPL13A
NCBP3 ENSG00000220378 CFAP54 COPS5 KDM4A LOC124904154 RINT1 AIRIM ENSG00000228323 LOC100996437 ENSG00000251235 AC105935.1 PARL GINS1 ACSL5 TRIM67 ENSG00000145075 RPH3AL ENSG00000273432 HAAO PRRG2 UBE2D4 ENSG00000251461 HSD17B11 SLC35F1
KANSL2 ENSG00000259843 NAA20 GAS2 ELMO1 TUBB2A PPP1R15B AADACP1 GNPAT RSBN1L TPT1 ENSG00000259099 CDK19 DAGLA SNRPD1 CYP21A2 PAQR9 RBM45 PRSS36 ENSG00000259349 GPD1 ENSG00000255182 GTF3C4 SLC23A2 SRR
RPL12 LIX1L TTC5 USP32 TTL AL645608.1 LINC00652 H2AC8 POLE ZC3H7B PLD1 CTSD ZDHHC5 VPS26A SPTLC2 PLXNB2 USP8 IGLV9-49 NOXO1 MORN1 PHAX SULT6B1 LOC105377329 RNVU1-19 COMT
WWOX-AS2 SPICE1 SMYD4 DIXDC1 SLC39A10 IGF2R B4GALT5 AP2S1 ENSG00000254732 GCSH PJA1 RNPEPL1 SCARNA13 TRIR SNORD101 FAM8A1 TSC2 NUDT2 KRABD2 RPS26 MFAP1 TAOK3 TMEM139 CHPF2 LINC01902
ST6GALNAC2 ERVK3-1 FAAP24 ENSG00000280890 SUV39H2 ZNF17 AC233992.1 AC092720.1 EAF1 CDT1 ZFP62 CBX7 ZNF761 MAMDC2 H1-0 ESYT3 PRAG1 ZNF440 ENSG00000227482 CAB39 CIMIP6 ENSG00000225506 RPS15 ZFAND2A-DT ATP6V0B
SLC30A7 LOX CEBPZOS NBAS EEF2K LOC102723834 VMA21 ENSG00000279283 RPS17 ATF6B AL590714.1 ID2-AS1 ZNF267 SYT17 MIR1322 ENSG00000279174 MIR4726 SFXN4 UGT2B10 AJUBA MTX3 MED15P9 AC005618.1 APOC2 ARGLU1
LIPT1 ARRDC2 ABCC1 LINC01169 HSP90B1 SBNO1 HSPA4 C1QTNF1 BIVM CISD3 ENSG00000273184 DNAJC2 TGILR RNVU1-7 ANO7 ELOVL6 C11orf91 SPATA12 SLC25A10 PSMA5 ZNF425 PPP4R2 ATXN2 CELF1 MIDEAS
ENSG00000156273 SERF2 RNU6-992P WDR48 OSR2 C4orf36 FMNL2 CWC25 YAE1-DT ANO6 BZW1 AL133215.1 WDR44 DRC10 KRTCAP2 RPGR AL499627.1 SDAD1P1 TECR ENSG00000258186 AMDHD1 NXF1 SNRPD2 RAD1 VDAC3
ZNF446 NEDD8-MDP1 C4orf33 DDX51 FZD5 ENSG00000216523 AOPEP ENSG00000262660 MIR4435-2HG NPM1 IQCK ENSG00000224093 SLC7A7 AC117394.2 ENSG00000264300 PRAP1 ENSG00000276089 SRBD1 LRRC28 OSBP2 TMEM259 SQSTM1 TBC1D8B CDK14 SMARCAD1
ENSG00000264538 ZBTB18 AC103952.1 FBXO5 DDX42 MTG2 SERTAD3-AS1 DNAAF10 USP30 MC1R EPS8 MPDU1 ENSG00000262001 C1orf220 PRMT9 ENSG00000248993 TSPAN31 LRPPRC CNIH2 TXNIP FANCB EXOC3L4 CHMP4B TGIF2 ENSG00000255136
MALSU1 HOMER2 SLC12A4 RNU4ATAC TFEB ENSG00000278400 KRT10 FAH ENSG00000244255 E2F2 GCLM OPA1 ACOT7 PPP1R21 ATXN7L1 PRKAB1 CEP89 LMAN2 SSNA1 ENSG00000233396 PANK2 ENSG00000231170 RMDN2 DCK MTERF3
XTBD1 TONSL CSF1R CRADD SRRD MYL6B-AS1 HDAC5 SPTY2D1 NMRK1 LAMTOR1 LOC105377261 ENSG00000253428 ENSG00000253695 GFER ELAVL1 TAPT1-AS1 ZNF134 MVB12A ENSG00000226314 GCC2 ENSG00000249673 CAPN10 NT5DC2 XXYLT1 ENSG00000259474
ENSG00000228791 GPHRA TSLIG1 H6PD FARP2 ATP6V0A1 EEFSEC OAT GLT8D1 ABCF3 ESRP2 COPG1 DKC1 ENSG00000258539 PDK4 WDR83 REG4 ZDHHC8 LCK AC078880.1 RPL23AP7 ENSG00000227036 ABRAXAS1 TEFM AP3B1
PTPDC1 SNAP23 AC016700.3 AGPS ENSG00000279865 CLIC4 RTCB ACBD7 AMD1 POLI HOMER1 MRPL27 BCL3 LRRC46 CCDC39-AS1 LAMP2 ENSG00000276141 ENSG00000227236 RCBTB1 HSF4 KIF18B ZNHIT2 TPMT ZNF843 EOLA2
ST3GAL2 C1QL1 LDHA BICDL2 TELO2 ENSG00000253552 HIF1A ENSG00000262772 DCUN1D5 COQ4 FGD3 TRPT1 SMARCD1 SNTG1 VPS37A U2AF2 SCRIB RN7SL1 AATF TACC3 HSPA1B TOM1L2 NUMA1 ENSG00000260714 FREM1
SNORA41 URB1 AP006287.2 NOCT AC067930.1 MVB12B XRCC2 THAP10 ROCK1P1 PLEKHG2 CIAO2B ENSG00000255104 EPHB4 NACA TSLIG2 DPF1 RRN3P3 ICAM3 ENSG00000267530 CMTM3 GALE TMX3 TM7SF2 RPS10-NUDT3 SNHG12
STX1A SLC2A2 FAM174A ZEB1-AS1 MRPL39 SLX4IP GPR37L1 RBM41 AGBL5 TMEM128 MACROH2A2 TIGD6 ZW10 TRIAP1 ENPP1 MKKS BCL9 PSTK POP4 EXOSC6 SMPD4 IWS1 HACL1 LOC124900430 CCNJL
SELENOM NME7 SKOR1-AS1 SPG11 AK7 SNORD59A ASPHD1 GEMIN6 PATL1 RNF216P1 RFNG ZMPSTE24 IKZF3 DIAPH1 MPIG6B ZFAND2A MARVELD2 PLXDC1 TAF4 CCDC162P GOT2 DNAJC8 PPP1R3E CEBPD DMTN
ATP5MF-PTCD1 LURAP1L APMAP CLNS1A QTRT1 SIK2 VEGFA DTX1 ZNF461 LOC127814295 LAMTOR2 DNAJB13 LINC00216 MYO7A PLOD3 POU6F2 RPS3 RGS20 TEAD1 SNORD27 SLC25A48 PSAP RACGAP1 GIPC1 ENSG00000233038
LOC105377134 BCS1L DIAPH3 AC012615.1 ZNF37BP RACK1 ENSG00000237601 ATP5F1B PRDM11 FBXL19 PUM1 HNRNPDL PRPF18 PTPN11 FBXO48 SNRPE ITGB1BP1 RBM12 ENSG00000226239 UGDH-AS1 SAAL1 AC026202.2 MTR CCNYL1 KDM3A
AGPAT2 ACER2 NOP56 NANS EML2 FOSL2 NFATC3 ENSG00000257303 SCYL2 TAF6 MAPK8IP3 SOX18 ENSG00000260493 CFAP52 AC005920.1 LINC01465 NODAL NCOA5 PDHA1 AC026471.4 MIR4422HG PRPF38B IGFBP3 MOCOS AP003128.1
RNF149 ENSG00000279446 CA11 RALGPS1 ABCC12 AIP CDH24 TSSK6 SNX5 METTL22 CYP2D6 TMEM45A SLC26A11 JUNB LMAN1L ITIH1 GDPD5 FILIP1L KBTBD4 SNORA51 TAPT1 ZNF92 ZNF609 MICU1 ITSN2
TAPBPL CXXC1 KLHL22 SDHAF1 TMEM143 LRRC8E LONP1 MTCO3P47 TRUB2 MCL1 H4C16 CLMN AC114501.3 DST SLC35A3 RERE PGPEP1 TSPEAR FAS MMUT GADD45GIP1 EPB41L4B LNCTAM34A UBAP1L GLS
SSBP3 BSG MISP3 IMMP1L NAA16 NIF3L1 PRKCSH NFE2L2 KLC4 ZNF791 CANX ALG2 NBEA AC005342.1 OPRM1 DNM2 HSPA2-AS1 SMG8 PLEKHG5 ING3 TAB3 ENSG00000266913 HS3ST5 LRRC37B MORC2
GIGYF2 NPC1 LRRC36 CEACAM7 CD68 EIF4EBP2 SEC22B AC104123.1 IBA57-DT ENSG00000279753 RNVU1-31 RELT ZNF497 ENSG00000224579 ENSG00000261130 ENSG00000270090 SLC11A1 ATXN7L2 VHL PINK1 AC026780.2 NARS1 CPLX2 AC010487.3 TEPSIN
SKIDA1 AIG1 AHR NCAPG EYA3 CENPE MOV10 STARD6 E2F3 ENSG00000261884 PELATON ENSG00000268643 DGKQ LENG8 MIR762HG ENSG00000265758 MTHFR THBS4 KCTD13 CHIT1 INO80B JOSD1 MIR4470 PALM FAM171A2
CKAP5 APOB AC002128.2 TECPR2 ENSG00000283635 RSRC2 MRI1 LOC105375781 KNTC1 ADAM15 MIR5091 ADK TSEN15 MYADM RPSAP63 CMPK1 FUT5 ZBTB2 DHRS4L1 CA14 AC018553.2 AC007731.3 RCBTB2 RNASEH1-DT PIGT
MEF2D TRAV41 TUBG2 SIRT5 AL807757.2 KATNA1 FGL1 MIR1538 MRPL12 ENSG00000273154 PRR13 RPTOR ZNF576 ADSL CHGB ENSG00000232909 TBKBP1 CFAP119 KRTAP5-AS1 BCAR3 ZNF503-AS2 SLC25A25 MRPL19 C20orf203 LINC02331
CABIN1 HMMR UTP3 DGKG SNORA57 PCSK6 AC254629.1 PIERCE2 EPB41L2 LRRC34 FAM177B C3 DHDDS METTL1 AC016722.3 CKMT2 PREP RPUSD3 POLA1 ENSG00000255439 WASH2P DDX28 CLASP1 RNF141 RPS3A
SF3B4 HECTD4 MAPKBP1 EGLN3 SH3TC2-DT MIR145 HSD52 C6orf136 XPNPEP2 UTP14A MECR IL11RA TTLL12 EBNA1BP2 ZNF582-DT MPST CNOT2 VCF2 PELI1 YWHAQ CELSR3 AL139099.4 ENSG00000264668 AGAP2 NCAPD3
PARD6B LDAH FST CDK5 DPH5-DT WRN AL157400.5 PGRMC1 CEMP1 LINC02015 CCDC13-AS1 ARHGAP44 DGKE CRYZL2P-SEC16B ANAPC2 GALNT1 ENSG00000220804 SESN1 DDX19B COX19 TCP1 MIR9-3HG DHX37 MMP23B TMEM242
ENSG00000231188 AC073263.2 RNF121 PTCD3 ENSG00000273066 NHLRC3 ATP1A1 PFKFB3 TTC39C PTPN4 CEP162 AL137856.1 NATD1 UGGT1 SRSF5 TMEM51 NEK4 RGS9 ENSG00000280426 GGA1 ESPL1 MRPL4 STOX1 ENSG00000244062 TP53I3
ENSG00000279799 PAK2 YTHDF1 RAD51-AS1 TAF5 MIR193BHG FOXK2 WDR62 EVI5 DAZAP1 RNPEP ARHGAP12 MAP2K7 XPNPEP1 GSN STARD4 PCBP2 AF111167.1 CBLC TPD52L1 PPIL2 TFB1M ENSG00000267001 CCDC144NL RPL29
SRRM5 ENSG00000257169 SAA4 AC012313.9 CAMTA1 ENSG00000255933 MYO9A STRADB ZNF668 PCNP MACO1 ENSG00000188002 PITRM1 TMEM37 CEP85 TTC21A ENSG00000253196 PTP4A2 ZNF789 ENSG00000280187 CKLF-CMTM1 PRKAR1A MTBP TRPV2 PIGN
COX4I1 THBS1 ZNF33B COL16A1 MED15 SMG1P5 MAPK8 CIMIP5 ENSG00000283528 TRIM4 SF3A1 DCXR-DT SKIC3 CDH13-AS2 CDC37 C5orf15 EPRS1 MIR4729 ATP13A1 AC022509.4 SAP30L-AS1 NCOA4 TNFSF4 ARHGAP45 SNHG3
TAMM41 CFAP418 NES LINC00467 ZNF280A ZBTB33 ENSG00000226465 MIR302CHG AC004233.1 MIEN1 SPPL2A MCOLN1 SLC71A2 WDR35-DT SLC31A2 ULK4 METTL9 SCAF1 THAP1 CCT4 GOLGB1 PDHX SMG1P1 ENSG00000196096 DAP3
LACTBL1 ALKBH3-AS1 IQCB1 SASS6 ACAD8 ENSG00000197099 SLC17A1 PHYH XRCC4 UFC1 RPP25 RNF14 SMCR8 ENSG00000216519 ENSG00000259564 MIR3678 ZNF175 PCSK7 IL13RA1 ENSG00000269968 NBPF25P SLC10A3 TMEM45B PCDHB14 AL161937.1
SNIP1 HES6 ENSG00000231770 PPIH CSTF1 OSBPL10 APOH GSTCD AMT PEX12 MTF2 SLC25A15 MIR4515 ENSG00000276678 UBE2J2 AC008763.1 ANKRD50 UNC93A CIC PLEKHA6 MTRF1L PARP9 MT1G TMEM223 CHAF1A
B3GALT9 CCDC183 DOP1B UFSP1 N4BP2 SAMD14 PCIF1 LINC00853 ZC3H6 UTP20 DCPH1 SLC4A5 PNPLA7 C1orf167 SLC28A1 EPHX1 PDZD11 SH2D6 ENSG00000218363 ENSG00000202360 DOCK6 ZNF799 KNSTRN SCAMP3 PKD1
UNKL STPG1 DNAJC16 ANGEL2 RTN4 TRPV3 BTN3A1 DCTN2 ZNF169 ENSG00000275613 ADO SNORD95 DSG2 AC005280.1 TFDP1 CEP57 SMG6 ZNF341-AS1 SH3BP4 TEN1-CDK3 DPP4 JADE2 PHLPP2 ENSG00000182621 XNDC1N
GTF2B UBXN4 CD70 NME1 TOX3 MIX23 ZNF268 RTBDN FOXA3 C14orf93 MYO15A ALDOA CISD2 G3BP2 ENSG00000257327 KRT7-AS AC245014.1 ENSG00000256035 AL031432.3 CCDC71 CENPH ENSG00000267552 HOXA10-HOXA9 ALG10 MRPS30
TMEM256 KCNK7 ADRA1A UBE3B ANP32A IKZF5 DSC2 EARS2 ATAT1 NCBP2 TOM1 ENSG00000197943 ARHGEF7 LOC100507250 SNORD13 NDUFA3 NAGA CBY1 RAD54L MROH1 EDRF1 ARFIP2 ACO1 ABCA11P CLDN3
BLOC1S5 NOM1 TM9SF3 FIS1 ZNF280B ORC5 ELP4 SNORA13 METTL16 MARCHF7 COL9A3 POM121C DSTYK TYW2 AL139412.1 ENSG00000255146 ENSG00000232202 SPTLC1 HOXC5 COX6C COMMD3-BMI1 AL139384.2 MEX3A ARHGAP5 SLC22A23
KRR1 ABHD12 AL357033.3 TMEM74B LINC02259 ZC3H12D CCZ1B PNISR HEXB PPP1R11 CORO2A CCDC92B STAM FUT1 ENSG00000229931 SGK1 AC104506.1 PDHB UBR1 HIPK1-AS1 POLDIP2 ORAI1 UBE2F-SCLY CHMP7 AC105429.1
TRIM13 SNORA23 ZNF670 AP001363.2 NEDD4 KNL1 DLL3 TMEM191A C19orf48P DDIAS AC096649.1 RPPH1 SEC61A2 IBA57 AC111149.2 TMEM11-DT C18orf32 NDUFC2-KCTD14 SPICP4 CUL9 CAMK2D CNEP1R1 MINCR ENSG00000223503 GBA2
HIBCH SLC26A1 ST13 PDE11A TRAPPC11 KRTAP5-7 TAF10 DSCR9 MDM2 PPP1R13B TUBGCP5 KPNA3 ABCA5 PROZ SUCO ENSG00000233058 ALKBH3 CCDC146 COL4A2 GOLGA4 IMPDH2 ZNF165 FTO CLU C10orf88
OVCA2 SMARCAD1-DT NQO1-DT SLC25A32 PTPRH RXFP4 GHRL MED16 MANCR CEP120 EPSTI1 CD2AP CHP1 IER5 FLVCR2 METTL2B ENSG00000272645 CAMTA2 PXK KLLN BTBD3 COPA NAA15 NFKBIZ P2RX5
VPS36 LRIG3 DUS2 TMEM135 ID2 ZKSCAN4 ZCCHC7 CSK PPFIA3 ENSG00000213160 TJAP1 TET1 ADAMTS17 GAS2L3 SCAMP4 OCLN ACTG1 TMEM14B PACS1 VWA1 NRBP1 LINC02944 BRI3 MTOR FIZ1
DDX18 AL356488.2 UBE2Z MT1X ZNF513 WDR74 RNY4 RDH11 AC068205.2 RAD54B ROCK2 ENSG00000255236 EIF3B MIR4258 EPHA1 NDOR1 PIK3R5 AP1S1 ENSG00000256646 DLEU2 ANKRD17 ENSG00000229498 SHOC1 TEAD3 POT1
LINC01115 TMEM250 KIAA1217 WNT1 RCOR1 DEAF1 TTC3 AC008060.4 ALG5 SNF8 CYGB FAM219A GNA13 ELOB PSCA LINC02733 LRRFIP2 snoZ196 ZBTB12 DDX39A MIS18A ENSG00000239828 ENSG00000255054 ESAM KAT6A
CCNB2 NBR1 SPMIP4 MACROH2A1 MRPL38 SLC15A4 ENSG00000264057 VGLL4 SPSB3 EXTL1 MXI1 ARHGAP4 MIR4645 HUS1 EEF1A1 ENSG00000261645 ENSG00000273345 PTK2 PROS1 NSFL1C PLK1 CASTOR3P SLCO4C1 EIPR1 ENSG00000272772
IQGAP3 TFR2 ZNF280D AC007881.3 THUMPD1 ELP1 RNF181 TMEM44 TIMCC PLEKHM1 ARF3 DLST TAF4B SFXN3 POLR1A LOC102723544 ABALON ATP1B3 CSNK1D ANKRD40 CCDC61 RAB5C LINC00240 HSPA5-DT VSIG10
BTNL12P TRIB3 CCDC12 ENSG00000223716 FAM47E SERPINI1 RLIM NRSN2-AS1 AC074212.1 SIRAL2 BABAM2 SAXO2 MKLN1 ENSG00000236527 DDX59 ARMC6 LINC01426 ENSG00000163156 USP34 SDHAP4 AFG2B DYNC2I2 TMEM161A ZNF284 ENSG00000280129
USP13 NME6 FAM110A VNN3P MAP4K1 TMEM237 NUP107 GTF2IP4 AL158152.2 MUL1 PRDX4 ENSG00000234816 YTHDC1 GATC SRARP TMEM116 AC015967.1 ENSG00000236816 AL662844.4 SCAI ZFPM1 ENSG00000269388 MARCHF2 BMS1P1 SNRPA
PMEL RNU6-599P CHURC1 UCK2 FANCD2 AC011815.1 STX10 RP2 INTS5 KTN1 UBE2Q2P1 FAM86B2-DT RWDD2A CD27-AS1 KCTD3 TMEM69 HMGN3 RBMX2 CRY1 CYFIP1 AC053503.5 ENSG00000205361 PLEKHM1P1 GET3 ENSG00000276302
CACNG2 ENSG00000170919 ZBTB4 PIK3C3 RFT1 GALNS ALKBH8 PCK1 FAM149B1 AMPD2 KCTD16 CFAP65 ATRN RBM23 ZYG11B AGO4 AL390294.1 MSANTD2-AS1 RPS19 PTTG1IP ABHD16A SNORD12C SYNGR1 UBFD1 ENSG00000255790
SNAI3-AS1 AC108868.2 CKS1B LOC101929698 ATP2A2 VRK3 RPS15A CALB2 DDX11L10 HRH3 APOA1 B3GNT9 SKA1 PRELID1 MXRA7 HTR5A BRD8 ANKRD36 ANP32E ENSG00000255339 LMNA BBS7 ANGPTL8 SLC30A10 ATP6V1G2
ZDHHC14 CLASP2 EFL1 DNAH2 ENSG00000229947 AC087521.3 NAA38 DPY30 TENT4B RLIG1 MSH5-SAPCD1 H3C10 SDCBP2 GLCCI1 CASC3 DAGLB ABCB8 TFIP11-DT GDI2 APOA2 EPM2A AC010504.1 MIR194-2HG ENSG00000258674 BCAS4
NAV2 PRKAG2 DYRK3 PDP2 JUP PWP1 LOC124900291 LOC124904686 FN1 CLCN3 MIR1224 LINC01703 CCDC86 EXOC8 WSB2 AC026401.2 RAB8B LRRC49 FRMD4A CAPRIN1 ZNF664 SERPINA1 ENSG00000280359 KCNH6 PRRT3-AS1
ZACN ENSG00000280362 HSPE1 PSMD12 ENSG00000257921 CCZ1P1 ADH5 AD000671.3 ALG12 TLK2 GLOD5 MARCHF10 ENSG00000214999 MSANTD2 AARS1 ENSG00000255267 RBSN DENND6B LINC00662 UTP15 MOV10L1 ZNF432 KNOP1 MTA1 MIR152
S100A16 SH3PXD2A SCARNA17 NINJ1 TNRC6A LLPH-DT LINC00616 ENSG00000213297 ENSG00000272162 CCDC28A-AS1 ZNF517 ENSG00000267110 MAN2A2 AC102953.2 ENSG00000246898 FBXO24 ACSM2B PSMG4 PRUNE1 NAB2 ERMARD PITPNA-AS1 BAG6 PDLIM5 AL034349.1
REL ZNF184 SFN IDH1-AS1 ENSG00000267191 GDF9 Z94721.1 RBM15B ZNF260 SPC25 MRNIP KATNB1 AC145285.3 RPL21P122 RAD9B PAFAH1B2 AL645939.4 PPP1CA EIF3E CORO1C EXT1 DNAAF4-CCPG1 ANG BRK1 CIT
ZNF207 FAM168A PPP3R1 DAXX ZNF556 SLC9A7 ENSG00000249540 FANCM RPP14 NOP14 KLHL2 ENSG00000256825 MITD1 PPP1R37 LOC124906195 LOC124900275 MTTP SLC38A10 ZNF821 TOMM40 MAPK6 HPR BCAS1 AP001107.3 HIKESHIP2
SPOP GSPT1 SERINC2 SEC61B ANXA9 SLC66A2 TMEM140 MIR548H2 GOLGA5 CLP1 VWA7 ENSG00000280160 RNU5B-1 HSD17B10 ZNF322 CISTR LOC105369167 GSS KGD4 GPRC5D-AS1 ENSG00000279744 MSH5 ACY3 NPPB AL356309.1
CANT1 AHRR ENSG00000269954 MATK SLC38A4 TCFL5 SCAMP1-AS1 AC079305.3 MIR7973-2 COPZ1 ENSG00000260411 DOC2A ENSG00000267322 ATP5MF ACACB CEP170 RIOX1 ENSG00000257800 ENSG00000235214 LINC02980 CBLL1 TOR2A PDIA5 ECHDC2 THAP2
TSSC4 NECAP1 CCDC102B STEAP1 PNPLA6 CDC40 LINC02987 SMCHD1 ENSG00000267340 EDC4 LGI4 ZNF230 MED12 ZNF596 NUDT18 ODAD4 ENSG00000214189 ODR4 CREB3 SYTL1 HERC5 HIKESHI IL6-AS1 AZIN1 ENSG00000272273
SLC68A1 AC008686.1 KLF13 LINC01348 ABHD17A ZFP41 TDP1 SPTSSA TRIM35 HSPA13 MBL2 AP001880.2 CYB5D1 DDX1 LARS1 BRWD3 SLC13A3 PHC2 ENSG00000267174 HSPA2 PYROXD2 TDRKH MINDY3 ERGIC2 MIR5588
AC096745.2 DTD2 UROD ZNF419 ZNF26 ZYG11A ARHGDIA PEX5 TXNDC5 PISD IL1RAP ZNF248 KMT2B TMEM14C SNORD118 ADCY6-DT ALG3 TPM4 ENSG00000233975 FAM86KP ARHGAP21 MGAT5B ARTN EPS8L2 MTMR3
ARHGEF12 PRMT2IP ENSG00000260729 ZNF767P RPS8 RALGAPA1 C2CD2L ENSG00000272822 ENSG00000230310 AC100793.2 SNORD55 ENSG00000271853 ARMCX6 C22orf23 KCTD6 SYF2 FMR1-AS1 RNU4-2 AL391095.3 CLCN2 CARD10 ELAPOR1 CNTN2 MRPS15 CCDC157
VIRMA C8G APOC1 LGALS1 CDRT15P3 SBF1 WAC CBX8 HIP1 PLCG1 RNU1-1 MFF-DT AC008735.2 TRAV2 UCKL1 AL121761.1 AC011005.4 ENSG00000236153 LY6S-AS1 ENSG00000260678 NFE2 ACTR5 C5AR1 ZNF823 MCEE
MLKL USH1G ENSG00000263809 TMX2 LIMS1 TMEM18 ENSG00000275294 EEF1D BST2 DUSP16 TRIM5 ZBED5 PIWIL2 RNU5A-1 KDM8 CHADL NFIB POLR2K TSR2 MSI2-AS1 TPRKB ISCA2 RPH3A ENSG00000233720 PVR
CLASRP PSMB4 HMGXB3 INO80 MPHOSPH6 ZNF136 DPYSL2 HS3ST3B1 GK5 VAMP7 LMNTD2-AS1 HMG20A AP000350.5 SP6 RRM1 NFAT5 CHST13 HSPA5 ENSG00000248925 BDP1 N4BP1 FBLN7 ENSG00000272853 MAPKAPK5 CRIPT
DHX30 PIK3R2 PLEKHO2 OAZ2 TIMM17A NANP RAD18 ZNF833P GSTA4 FERMT3 CREBBP MIR3180-5 TOR3A SGF29 GPHRB RAMAC AK9 PROSER1 AC009560.1 SLC25A19 ENSG00000238150 GLE1 SYNM CYC1 ENSG00000270604
ELK4 IRAK2 SCN3A SGK2 HERC6 ENSG00000224366 PEX10 SPEF2 MPV17 ENSG00000257839 PSMC2 TM7SF3 EIF3J SNORD1C MRPL32 PSMD7 PASK ENSG00000271880 AL512625.2 ENSG00000280303 ZNF616 ICAM4 DYNLT2 ENSG00000280022 ZNF701
C1QTNF1-AS1 CHID1 H4C3 DCAF11 HINT2 ALDH4A1 SPATA6L ENSG00000268186 CD22 GLIS2 ERCC3 UBE2D2 MED18 BSDC1 TRARG1 DMWD AP1G2 RAB11FIP3 ASPSCR1 CRIM1 ENSG00000279877 TMEM9 LOC124907890 MAOA SLC26A2
ARRB1 SETD9 STK4 VPS28 RMI2 AXL P2RX6 HROB SLC44A1 LINC00863 RPS4X AHSA2P BMP4 ZNF625 GPNMB ATL2 ERCC6L2 SUV39H1 TMEM181 PGBD5 GDPGP1 SLC12A7 ENSG00000258881 ENSG00000250264 APOF
MAB21L3 METAP1D LCN8 SNX10 WDFY3 ADAMTSL5 GLRX5 ZBED3 PPIL4 ZEB1 ENSG00000204121 ENSG00000274562 POP1 ENSG00000247735 EXOSC4 SYNGR4 AL590787.1 GNG4 ENSG00000267144 ENSG00000203709 MICAL3 RALGAPA1P1 FLNC-AS1 APBB1 PNRC1
DNAL1 FAM114A2 FOXO4 SRSF7 FBXO44 PCTP LINC00933 MTHFSD CFAP184 ITGB7 MIR4519 MAPRE3 R3HCC1 VPS50 TM4SF5 ENSG00000279069 PHF5A SLC25A53 CLOCK PTGES2 HAUS2 ZNF696 SH3PXD2B ENSG00000279010 KIF20A
PBX2 LYSMD3 SLC28A2-AS1 NSRP1 STX18-AS1 RRM2 SHARPIN LARGE1 AUNIP LRCH3 PYGO1 SF3B6 RNF168 CCDC66 SF3B3 CCT2 ENTR1 ROGDI ENSG00000270177 ZNF575 SKP2 MIR375 ACP1 BUB1B STIP1
KANK3 RASL10B FZD6 WSB1 ENSG00000187534 TOB2 MIR3912 LMBRD1 ATP13A3 HELZ EI24 ERG28 AC135050.5 PPP2R1A NEURL2 CCNK POU2AF1 ATP5F1D PCYOX1L ATP5MJ TPCN1 ZCCHC24 CDCA5 PKLR LOC100505942
CHMP2B EEF1AKMT2 ENSG00000215158 GRN AC027031.2 ENSG00000274322 ENSG00000280163 NR1I3 PRPSAP1 PCDHB2 VMP1 ATRX ARFRP1 AL139120.1 AC010336.2 LENG9 PKP2 ENSG00000227014 UNC119 TMEM51-AS1 TAFA5 ENPP3 PSMB9 LGALS8 IPO9
TUBA1C PRP4K H2AC15 GIHCG PSMD11 THAP6 PTPRN IDUA TARS2 PKP4-AS1 MRFAP1L2 CIP2A PKD2 PRORP CNNM2 ATM TMPO LINC02093 ENTPD4 ENSG00000215447 CUL7 PUF60 MICOS10 FAM78B RABEP2
PPP5C MAFF RASSF2 SAMD4B LOC101927702 MCCC2 ZNF561-AS1 RN7SL832P PLEKHB2 TBC1D8 SYNGR2 MED27 PLAC9 LINC01273 ENSG00000275688 SAFB ENSG00000230866 PGAP6 CBX1 ANXA6 SLC16A6 RNF8 UQCRFS1-DT RMND1 YME1L1
VIRMA-DT ENSG00000256566 MEAF6 ADGRE3 PTPA BTN2A3P ENSG00000263237 CALCOCO1 MT1F WASHC2FP ENSG00000228485 PELP1 CDK6 LOC124904769 ENSG00000250349 TBX6 GGCT PPIF ATP6V0CP3 HSD11B1L ACLY ENSG00000258924 GMPR2 PLAT LDB1
PER2 TGFBI SH2D2A FAM3A VAX2 ENSG00000253257 TMEM220-AS1 RBM25 AL138831.1 NOL3 FUT8 RPEL1 U47924.2 METTL5 CROCCP2 ABCD3 NME4 LOC388282 ETAA1 EXOSC9 TRIM37 SNORA21 UBE3C JADE1 RAD51D
PPP1R13L DNASE2 NEXN-AS1 APC ZNF782 RBM8A RAP1A ENSG00000274259 GUCD1 ALOXE3 PROSER2 MIR4716 ELL3 TOMM20 ENSG00000262099 TMEM161B AC068418.1 NKD1 MARCHF3 SAP30-DT DIDO1 CLIP1 LOC100419572 FAM50A TF
CARD19 NSMCE1 SRSF11 CCDC117 SYT7 AL354919.1 KLHL26 TRIM56 AKIRIN2 GABARAP ARL8A WDR77 GNB1 ENSG00000279591 AC016738.1 STEAP2 ZMAT5 GTF2I PFKL RALA FAM20C BRAT1 C15orf40 SSH2 SNX25P1
CFAP97P1 TZMP1 NDUFA8 COL27A1 ENSG00000247199 LINC02210 FARSA STXBP4 ENSG00000260352 STYXL1 COX10 BUD13 SARS1 ENSG00000259687 ENSG00000261459 SLC60A1 PYGL HSPA4L ACTR6 BAIAP2L2 ENSG00000238166 USP35 CARF ATN1 KIF23
TEX264 COLEC11 EXOSC3 RAD21 ENSG00000272679 TMEM94 PSMB7 LIM2 ENSG00000214900 NDUFA7 SNHG16 CPSF4L SYNE4 ANKRD36B SNTA1 PMPCB SEMA7A SNORD26 ENSG00000245552 EBPL AKR1A1 E2F7 TJP2 MIR191 NUBP2
PART1 NR4A1 RAD52 AQP7 AC073842.2 FBXL6 PDAP1 ENSG00000266865 RCAN2-DT MIR3913-1 ZFP36 WDR81 MIR7974 MCMBP PEX11B BAG3 BBOX1 SNX29 ENSA FAM228B BNIP2 AP001266.2 HJURP ATG14 PCSK9
CDC42EP1 SLC9D1 GTF3A TGFB1 ENSG00000260233 CYP20A1 ZNF391 ZNF473 C16orf86 SNAPC2 ANKHD1-EIF4EBP3 MRPL36 INTS14 LTBP4 DENND10 CCND1 CDKN2D TAOK2 FOXRED1 EIF3G SNORA24 PHC1 PHYKPL ENSG00000258957 TMEM267
AP001267.1 NDUFC2 RNF5 ENSG00000245526 GPCPD1 MGME1 VPS26B AGAP3 CRYZ ADAMTS7P4 MIR3928 RAD51AP1 TEAD4 BCAP29 NIFK-AS1 AC008522.1 TCF7L1 ENSG00000279901 TCEA1 AC090826.2 MIGA2 POLQ ENSG00000279711 WNT2B VRK2
VAMP2 TMCC1-DT GHITM MADCAM1 UPP2 FGFRL1 STK40 ENSG00000273701 THPO PRKDC AC015802.5 BANP ZNF687-AS1 DHX57 AP001178.1 UBE2I ZNF549 SCARNA16 NUDT7 C1orf159 SATB1 TTBK1 NET1 DHODH U2SURP-AS1
WDR90 ENSG00000244573 NUTM2A-AS1 AC026691.1 CRTC1 ENSG00000228801 CKMT2-AS1 TBC1D10A ZNF582 LINC02593 SLCO4A1 RNA5SP19 ATP5MC3 HNRNPU PROSER3 ENSG00000260170 RNF128 BBS9 CHDH SRSF1 CDCA7 OPA3 ME2 ASCC3 TMSB10
POMT2 MRPL34 CCDC106 ZNF221 WASL ENSG00000270419 SH3BP2 IFT56 MIR3663 SMNDC1 HNRNPUL2 CCDC142 DBF4B MCTS1 TMSB4XP4 SPAG4 LINC01145 ZNF24 ELOVL2-AS1 PIGV REV3L AL080276.2 DHX36 ADCK5 NDUFA6-DT
ENSG00000258048 ENSG00000279407 IL18R1 SLC35E1 SCTR-AS1 ENSG00000256500 RPL36 ENSG00000176700 ZNF563 RNF220 RAPGEF3 TMEM106C ZNF611 ESF1 TMEM39A TMED9 ASCC1 KDM5D LINC01091 DPH5 LMBRD2 SDCBP FAM204A GUSB TMED7-TICAM2
